GO term: protein xylosyltransferase activity
Species: Macaca mulatta
Database: Gene Ontology annotations
Description: Catalysis of the transfer of a beta-D-xylosyl residue from UDP-D-xylose to the serine hydroxyl group of an acceptor protein substrate.
Identifier: GO:0030158
Synonyms: peptide O-xylosyltransferase activity
Parent terms: is a UDP-xylosyltransferase activity; is a catalytic activity, acting on a protein
Aspect: molecular function
Evidence codes: IBA biological aspect of ancestor; IEA electronic annotation

Genes annotated directly (2):
- XYLT1 (xylosyltransferase 1): enables, IBA; IEA
- XYLT2 (xylosyltransferase 2): enables, IEA
